Compound: DITOLYLGUANIDINE
Species: Homo sapiens
Database: Probes & Drugs

Targets (29):
- ADRA2A (adrenoceptor alpha 2A): biochemical pActivity 7.24
- ADRA2B (adrenoceptor alpha 2B): biochemical pActivity 7.24
- ADRA2C (adrenoceptor alpha 2C): biochemical pActivity 7.24
- ALOX15 (arachidonate 15-lipoxygenase): biochemical pActivity 4.9
- CHRM1 (cholinergic receptor muscarinic 1): biochemical pActivity 6.13
- CHRM2 (cholinergic receptor muscarinic 2): biochemical pActivity 5.53
- EBP (EBP cholestenol delta-isomerase): biochemical pActivity 5.17
- GLD-1: biochemical pActivity 5.28
- GRIN1 (glutamate ionotropic receptor NMDA type subunit 1): biochemical pActivity 5.04
- GRIN2A (glutamate ionotropic receptor NMDA type subunit 2A): biochemical pActivity 5.04
- GRIN2B (glutamate ionotropic receptor NMDA type subunit 2B): biochemical pActivity 5.04
- GRIN2C (glutamate ionotropic receptor NMDA type subunit 2C): biochemical pActivity 5.04
- GRIN2D (glutamate ionotropic receptor NMDA type subunit 2D): biochemical pActivity 5.04
- GRIN3A (glutamate ionotropic receptor NMDA type subunit 3A): biochemical pActivity 5.04
- GRIN3B (glutamate ionotropic receptor NMDA type subunit 3B): biochemical pActivity 5.04
- HTR3A (5-hydroxytryptamine receptor 3A): biochemical pActivity 7.39
- KCNH6 (potassium voltage-gated channel subfamily H member 6): biochemical pActivity 5.7
- KMT2A (lysine methyltransferase 2A): biochemical pActivity 4.4
- MEN1 (menin 1): biochemical pActivity 4.4
- NISCH (nischarin): biochemical pActivity 6.03
- OPRD1 (opioid receptor delta 1): biochemical pActivity 5.4
- OPRK1 (opioid receptor kappa 1): biochemical pActivity 5.4
- OPRM1 (opioid receptor mu 1): biochemical pActivity 5.4
- PABPC1 (poly(A) binding protein cytoplasmic 1): biochemical pActivity 4.7
- REV: biochemical pActivity 5.08
- SIGMAR1 (sigma receptor chaperone 1): biochemical pActivity 7.52; cellular pActivity 7.32
- SLC18A3 (solute carrier family 18 member A3): biochemical pActivity 5.95
- TMEM97 (transmembrane protein 97): agonist; biochemical pActivity 7.75; cellular pActivity 7.7
- TSHR (thyroid stimulating hormone receptor): biochemical pActivity 4.8
